Relations of Homo sapiens DTD1 in curated interaction databases, through Pathway Commons

DTD1 interacts with ANKMY2 (BioGRID) [PMID 22863883]; CAMKV (BioGRID) [PMID 33961781]; CDC45 (BioGRID) [PMID 20065034]; CDC7 (BioGRID) [PMID 25258324]; CSNK1E (BioGRID) [PMID 26344197]; CSNK2A1 (BioGRID) [PMID 20065034]; CYP1A1 (BioGRID) [PMID 26186194]; DISC1 (IntAct) [PMID 29961565]; HARS1 (BioGRID) [PMID 26344197]; HSF1 (BioGRID) [PMID 22863883]; IQCB1 (IntAct/BioGRID) [PMID 21565611]; KLHL24 (BioGRID) [PMID 33961781]; KRAS (BioGRID) [PMID 30639242]; MAN2B1 (BioGRID) [PMID 26344197]; MSX2 (BioGRID) [PMID 35356984]; NEK2 (IntAct/BioGRID) [PMID 28514442, 33961781]; NR3C1 (BioGRID) [PMID 27803151]; PLS1 (BioGRID) [PMID 33961781]; POLK (IntAct/BioGRID) [PMID 28514442]; PTPA (BioGRID) [PMID 25258324]; RAF1 (BioGRID) [PMID 36244648]; SH2D4A (BioGRID) [PMID 26344197]; TNNC2 (BioGRID) [PMID 33961781]; TOPBP1 (BioGRID) [PMID 20065034]; TRIM67 (BioGRID) [PMID 36215168].
DTD1 interacts with ZRANB1 (BioGRID) [PMID 35944360].